Organism: Candidozyma auris
Source: Gene Ontology annotations
Aspect: molecular function
Evidence codes: IEA electronic annotation

Genes annotated directly (1):
- B9J08_001791: enables, IEA

Further genes annotated to more specific terms (19):
B9J08_003216, B9J08_003509, CJI97_003119, B9J08_000813, CJI97_000814, CJI97_001963, CJI97_004876, B9J08_005516, CJI97_005598, B9J08_005302, CJI97_003777, CJI97_005185, CJI97_001653, CJI97_003263, CJI97_003291, CJI97_005386, B9J08_003702, CJI97_003535, B9J08_003867

GO term: dioxygenase activity
Catalysis of the incorporation of both atoms of molecular oxygen (O2) into the substrate.
Identifier: GO:0051213
Parent terms: is a oxidoreductase activity
Child terms with annotated genes: oxidoreductase activity, acting on single donors with incorporation of molecular oxygen, incorporation of two atoms of oxygen (7); 2-oxoglutarate-dependent dioxygenase activity (11); oxidoreductase activity, acting on paired donors, with incorporation or reduction of molecular oxygen, NAD(P)H as one donor, and incorporation of two atoms of oxygen into one donor (1)
